Goldenhar syndrome
Homo sapiens, Enrichr library Jensen DISEASES

Set type: genes associated with a disease
Resource: http://diseases.jensenlab.org/

Genes (18):
- BRF1 (BRF1 general transcription factor IIIB subunit)
- FAH (fumarylacetoacetate hydrolase)
- FRAS1 (Fraser extracellular matrix complex subunit 1)
- NKX3-2 (NK3 homeobox 2)
- ADAMTS18 (ADAM metallopeptidase with thrombospondin type 1 motif 18)
- SALL1 (spalt like transcription factor 1)
- GPX7 (glutathione peroxidase 7)
- ALX3 (ALX homeobox 3)
- SATB2 (SATB homeobox 2)
- GALNS (galactosamine (N-acetyl)-6-sulfatase)
- NDST1 (N-deacetylase and N-sulfotransferase 1)
- CECR2 (CECR2 histone acetyl-lysine reader)
- MSX2 (msh homeobox 2)
- COX6A1 (cytochrome c oxidase subunit 6A1)
- CHN1 (chimerin 1)
- ATP13A3 (ATPase 13A3)
- HOXA2 (homeobox A2)
- XXYLT1 (xyloside xylosyltransferase 1)
